Aplasia/Hypoplasia involving the carpal bones
Homo sapiens, Human Phenotype Ontology gene annotations

Absence or underdevelopment of the carpal bones.

Identifier: HP:0006502
Synonyms: Absent/small wrist bones; Absent/underdeveloped wrist bones
Parent terms: is a Abnormal carpal morphology; is a Aplasia/hypoplasia involving bones of the hand
Child terms with annotated genes: Carpal bone hypoplasia (13); Carpal bone aplasia (4)

Genes with this phenotype in their diseases (1):
- WNT7A (Wnt family member 7A): phocomelia, Schinzel type (OMIM:276820, frequent)

Further genes annotated to more specific terms (16):
- RSPRY1 (ring finger and SPRY domain containing 1)
- COL2A1 (collagen type II alpha 1 chain)
- TRPV4 (transient receptor potential cation channel subfamily V member 4)
- RBM8A (RNA binding motif protein 8A)
- COMP (cartilage oligomeric matrix protein)
- GNPTAB (N-acetylglucosamine-1-phosphate transferase subunits alpha and beta)
- ALDH18A1 (aldehyde dehydrogenase 18 family member A1)
- XRCC2 (X-ray repair cross complementing 2)
- EIF2AK3 (eukaryotic translation initiation factor 2 alpha kinase 3)
- EXOC6B (exocyst complex component 6B)
- SALL4 (spalt like transcription factor 4)
- NANS (N-acetylneuraminate synthase)
- KIF22 (kinesin family member 22)
- RECQL4 (RecQ like helicase 4)
- LMBR1 (limb development membrane protein 1)
- DYM (dymeclin)
